protein-arginine omega-N monomethyltransferase activity
Homo sapiens, Gene Ontology annotations

Catalysis of the addition of a methyl group to either of the unmethylated terminal nitrogen atoms (also called omega nitrogen) in peptidyl-arginine to form an omega-N-G-monomethylated arginine residue. The reaction is S-adenosyl-L-methionine + [protein]-L-arginine = S-adenosyl-L-homocysteine + [protein]-Nomega-methyl-L-arginine.

Identifier: GO:0035241
Synonyms: protein arginine omega-N monomethylase activity
Parent terms: is a protein-arginine N-methyltransferase activity
Aspect: molecular function
Evidence codes: EXP inferred from experiment; IBA biological aspect of ancestor; IDA direct assay; IEA electronic annotation

Genes annotated directly (5):
- PRMT3 (protein arginine methyltransferase 3): enables, IEA
- PRMT8 (protein arginine methyltransferase 8): enables, IDA PMID:16051612; IDA PMID:17925405; IDA PMID:18320585; IBA; 1 more
- PRMT6 (protein arginine methyltransferase 6): enables, IDA PMID:11724789; IDA PMID:16157300; IDA PMID:16600869
- PRMT1 (protein arginine methyltransferase 1): enables, EXP PMID:11448779; IDA PMID:26575292; IBA; IEA
- PRMT7 (protein arginine methyltransferase 7): enables, IDA PMID:15044439; IDA PMID:19110445; IEA
